Gene set: DE WCL Low in A1
Species: Homo sapiens
Database: Enrichr library Enrichr Users Contributed Lists 2020
Set type: gene lists contributed by users
Resource: https://maayanlab.cloud/Enrichr

Genes (442):
AATF, ABCE1, ACAA2, ACADVL, ACAT1, ACOT1, ACOT2, ACTL6A, ACTR1A, ACTR3, AIFM1, AKAP8, AKR1A1, AKR1B1, ALDH1A1, ALDH2, ANXA1, ANXA2, ANXA2P2, AP2A1, AP2A2, AP2B1, AP2M1, APP, ARFGAP3,
ARGLU1, ARID1B, ARPC2, ARPP19, ASH2L, ATF1, ATP1B3, BCAS2, BIN1, BLVRB, BRD3, BRD4, BUB3, BUD31, CAD, CALU, CANX, CBX5, CCAR1, CCAR2, CCDC124, CCT2, CCT3, CCT4, CCT5,
CCT6A, CCT7, CCT8, CDKN2AIP, CEBPB, CEBPG, CELF1, CGGBP1, CHID1, CHTF8, CHTOP, CIRBP, CLIC1, CLIC4, CLTC, CLU, CMAS, CMSS1, COIL, COL12A1, COL16A1, COL5A1, COL5A2, CORO1B, CPSF6,
CPSF7, CS, CSNK2A1, CSNK2A3, CSTF1, CSTF2, CSTF3, CTBP1, CTSB, CTSD, CXCL1, CXCL2, CXCL3, DAZAP1, DCTN1, DDOST, DDX10, DDX23, DDX39A, DDX39B, DDX47, DDX6, DEK, DERPC, DHFR,
DHFR2, DHODH, DHX15, DHX9, DKC1, DNAJC3, DNAJC8, DNAJC9, DNM2, DYNC1H1, DYNC1I2, DYNC1LI2, EEF1A1, EEF1A1P5, EEF1G, EFTUD2, EHD4, EIF1AX, EIF1AY, EIF2S1, EIF2S3, EIF2S3B, EIF4A2, EIF4A3, ELAVL1,
ENO1, ETF1, EZR, FARSB, FBL, FDXR, FOSL2, FOXK2, FUBP3, GAR1, GJA1, GLUD1, GLUD2, GNAS, GOT2, GPD2, GRN, GSR, GSTA1, GSTA2, GSTA3, GSTA5, GSTO1, GSTP1, GTF2I,
GTF3C4, HADHB, HDGF, HK1, HMGA2, HMGCL, HMGN5, HMOX1, HNRNPA0, HNRNPA1, HNRNPA1L2, HNRNPA1L3, HNRNPA2B1, HNRNPA3, HNRNPC, HNRNPCL1, HNRNPCL2, HNRNPCL4, HNRNPD, HNRNPF, HNRNPH1, HNRNPH2, HNRNPH3, HNRNPK, HNRNPL,
HNRNPLL, HNRNPR, HNRNPU, HNRNPUL1, HNRNPUL2, HSD17B10, HSP90B1, HSP90B2P, HSPA5, HSPG2, HTRA1, HYOU1, ILF2, ILF3, ILK, IMPDH2, INTS1, INTS3, IPO4, JUN, JUNB, KDM1A, KHSRP, KIF11, LAMC1,
LDHA, LIG3, LMNB2, LONP1, MANF, MATR3, MAZ, MBNL1, MDH1, MDH2, METAP1, METTL16, MFAP1, MFGE8, MGST3, MNAT1, MNT, MPHOSPH10, MPHOSPH6, MTA1, MTHFD1, MTHFD1L, MTHFD2, MTHFD2L, MYBBP1A,
MYCBP, MYH10, MYH9, MYL6B, MYO1C, NACA, NAP1L1, NAT10, NCAM1, NCOA5, NDRG1, NECAP1, NELFE, NFIX, NFYA, NGDN, NHP2, NLE1, NME1, NOP56, NOP58, NSUN2, NSUN5, NSUN5P2, NUCKS1,
NUCLEOLIN, NUP205, NUP62, OLA1, P4HB, PABPN1, PARP1, PARP3, PCBP2, PCBP3, PCK2, PCYT1A, PDCD11, PDIA4, PDIA5, PDIA6, PDS5B, PELP1, PFN1, PGK1, PGRMC1, PHF5A, PHGDH, PLIN2, PLOD3,
PLRG1, POLDIP3, POU2F1, PPIB, PPIF, PPP1R8, PPWD1, PQBP1, PRC1, PRDX1, PRDX2, PRDX6, PRPF19, PRPF31, PRPF38A, PRPF8, PRRX1, PSAP, PSAT1, PSMD7, PSPC1, PTBP1, PTBP3, PTGES3, PTGR1,
PXDN, PYCR2, QKI, RAC1, RACK1, RAI14, RALY, RBBP7, RBM14, RBM14-RBM4, RBM22, RBM26, RBM39, RBMX, RBPJ, RCC1, RCC2, REXO2, REXO4, RFX5, RPL22, RPL23, RPL30, RPL32, RPL9,
RPLP0, RPLP0P6, RPN1, RPN2, RPS15A, RRP9, RTCB, RUNX1, RUVBL1, RUVBL2, SAFB2, SAP130, SARNP, SART1, SDHB, SEPHS1, SERPINH1, SF3A2, SF3A3, SF3B1, SF3B2, SF3B3, SF3B4, SF3B6, SFPQ,
SHMT2, SLC1A5, SLC25A5, SLC3A2, SLTM, SMARCA5, SMARCD2, SMCHD1, SMU1, SNRNP200, SNRPA1, SNRPB2, SNRPC, SNRPD1, SNRPD3, SNRPE, SNU13, SP1, SRBD1, SREK1, SRFBP1, SRRT, SRSF12, SS18, SSB,
SSR4, STK10, SUB1, SUCLG1, SUCLG2, SUN2, SURF6, SYNCRIP, TAF15, TCEA1, TCP1, TERF2, TERF2IP, TFAM, THOC5, THOC7, TIAL1, TOMM34, TOP1, TOP2B, TPM3, TPM4, TPT1, TPT1P8, TPX2,
TRA2A, TRA2B, TRMT1L, TRPS1, TSLIG3B, TUBB6, TUFM, TWF2, TXNRD1, U2AF1, U2AF2, U2SURP, UACA, UBA1, UBE2L3, UBE2L5, UBE2N, UBE2NL, USP3, USP48, VAT1, VDAC3, VPS4B, WBP11, WDR18,
WDR33, WDR43, WDR5, WDR89, XPC, YWHAE, YY1, ZC3H14, ZCCHC8, ZFR, ZKSCAN1, ZMAT2, ZNF326, ZNF512, ZNF629, ZNF691, ZSCAN26
